# TCCSUP

Organism: Homo sapiens
Source: Harmonizome dataset DepMap CRISPR Gene Dependency
Set type: cell line
Association: gene-cell line associations by sensitivity of cell line to gene knockdown
Measurement: relative cell proliferation

cell line derived from Bladder Carcinoma Tumour (Cell Model Passports, SIDM01190)

Genes (354):
AIMP1, WDCP, SNAI1, KDELR2, ATG13, PSMC3IP, ALKBH8, RNASE7, KLHL36, FAIM2, RAPSN, RGL3, PBX1, NFKBIL1, UBTD1, AHR, OCLN, AOC3, C9orf50, ATG16L1, RAB31, RGS11, MEIS2, GOLT1A, SOX4,
ZNF157, BBS2, LILRA5, GATA5, CXCL9, DBF4B, AIP, RESP18, TRAF6, CHST6, CHRNA3, MN1, CLDN17, CCNE2, NR1I2, TARBP1, ATG3, IQCF6, FADS3, ALPI, C2CD4B, CXCL5, ZNF462, RASSF1, RHOXF2B,
ZNF2, CCS, TMEM221, PRSS27, LNX1, TMEM234, INPP5K, SYNGR3, STIP1, MSLN, IFT54, PNPLA7, TRAFD1, RPL3L, KHDC3L, GUCA1B, KRT76, PF4V1, CDIP1, PLEKHM2, ITGA2B, LRIT3, PRR35, SLMAP, MARCHF6,
CPPED1, IVD, TRIM21, SUCO, FGFR1, AOC2, FAM91A1, SFTPA2, ARNT, UBE2B, FAM174C, PUS3, AGMAT, GNS, PDS5B, GRAMD1C, PDLIM5, HS2ST1, LRRC8B, PDX1, RAD51B, CDRT15L2, TMEM223, KYAT1, RNF25,
ZNF341, RGL2, SCAPER, SLC25A43, SSTR5, OR10AD1, NDNF, RNF114, MESD, COL5A1, LRRC7, ARTN, NICOL1, WFDC2, TMEM94, BCAT2, SLC1A5, SP2, ZNF224, PPIAL4G, CDC42EP5, H4C6, BMPR1A, TLR7, GTF3C6,
DNAH10, LRP1B, SIX6, TTLL4, TSSK4, SIX5, RTL8C, HAGH, CXCR6, SLC22A12, HLA-C, ART3, CHRM3, TIPE1, HCRT, ASXL3, TBKBP1, ZNF442, IRF2BPL, EPN3, MYBPC3, EXD3, ETAA1, LTC4S, DGCR2,
SWI5, KPNA4, B3GAT3, EFNA3, ABCA13, MRPL13, GNG8, RALBP1, APIP, DEDD2, GPR176, IP6K3, FERMT3, MATR3, TRMT13, ZNF646, TOMM6, GNG11, ARSJ, SLC9A4, MIB1, ELF5, AAMDC, RCAN1, INSIG1,
FOXL2NB, C19orf25, C15orf61, ZNF284, HOGA1, IFTAP, ARPC1A, ZSWIM3, CASP9, CFAP70, ADAMTS9, HSP90AB1, TTL, NOX5, MAFF, PER2, SMIM24, AMIGO1, MRGPRX3, NTN3, ATP6V1G2, ATG9A, GLUL, TRIM26, NXNL1,
LDLR, INPP5J, RPGR, ADNP, SLC35A4, MAP1B, INTU, TNC, MTMR14, UBALD1, NR4A2, DRAXIN, SIRAL2, SIGLEC1, EFNB3, ASCC1, VASN, LRRC46, C3orf38, ACOT2, ROM1, VWCE, ITGB7, DRG2, GJB4,
KCNG3, SCUBE3, USP44, CDC50A, PBXIP1, LIPG, EMX2, KPNA1, HLA-DQA2, E2F3, OXLD1, OR5M3, GLYR1, PYCR3, RAB5C, QPCTL, SCX, C5, ATOH8, SELENOI, MAL, DOT1L, ZKSCAN5, ADAMTS4, C15orf40,
JADE2, KCNH4, FAM47E, STUM, OTUB2, GPR20, ATG4B, FAHD2B, CDK16, CTRL, NCOA5, LAD1, EPCAM, RB1CC1, PIANP, FBXO42, GPIHBP1, FKBP4, IFNA1, SCRN2, PLAUR, CYP1A1, LGALS12, C6orf47, PRRX2,
MAST1, TMSB4X, KLF3, TMEM212, JTB, TEC, C3orf62, CKB, CIBAR2, SLTM, DOCK6, RASA4, RASGRP2, TRIM67, FBXO7, MAGED1, FAM89B, CPN2, PDYN, SFR1, CMBL, METRN, CCDC28B, MYO3A, CHD5,
RASAL3, ZNF517, CUL4B, EYA2, ABCA3, SERPINC1, TRIO, ADAT2, CALR, RNASE8, SLC35B2, TRPV2, LSMEM2, PLA2G1B, FKBP1A, GLMP, LARGE2, NAA11, ASNSD1, FGD2, MPIG6B, NGB, ASB16, PLAC9, ZNF408,
SLC35G6, SLC48A1, SLC2A3, VPS4A, FAM78B, TBC1D2B, ADAMDEC1, ZBTB26, RCOR1, LILRB3, GDF5, VPS45, RASEF, RTBDN, NT5C3B, IFNA6, PITPNM1, XYLT2, SMCHD1, OPRL1, TRIM47, ARHGEF7, YLPM1, TDO2, ITGA11,
NICN1, ACCSL, KAT14, CIMIP7

Link: https://depmap.org/portal/cell_line/ACH-000720
